Set: cell migration variant WBPhenotype:0000594
Species: Caenorhabditis elegans
Database: WormEnrichr library Phenotypes WormBase 2018
Set type: genes associated with a phenotype

Genes (74):
- mig-2 (Ras-related C3 botulinum toxin substrate 1;Signal recognition particle protein)
- unc-93 (Putative potassium channel regulatory protein unc-93)
- pro-1 (Pre-rRNA-processing protein pro-1)
- unc-62 (Homeobox protein unc-62)
- ced-10 (Ras-related protein ced-10)
- sem-5 (Sex muscle abnormal protein 5)
- lrp-2 (EGF-like domain-containing protein)
- epi-1 (Laminin-like protein epi-1)
- let-502 (Rho-associated protein kinase let-502)
- rac-3 (pseudo)
- arx-1 (Actin-related protein 3)
- wip-1 (WH2 domain-containing protein)
- egl-20 (Protein Wnt)
- lam-1 (Laminin subunit beta-1)
- smu-1 (Smu-1 suppressor of mec-8 and unc-52 protein)
- mig-10 (Abnormal cell migration protein 10)
- lin-11 (Protein lin-11)
- lam-3 (Laminin subunit alpha lam-3)
- pry-1 (Axin-like protein pry-1)
- ect-2 (Protein ECT2)
- ulp-2 (Ubiquitin-like protease 2;Ubiquitin-like protease family profile domain-containing protein)
- mig-12
- lin-39 (Homeobox protein lin-39)
- bar-1 (Beta-catenin/armadillo-related protein 1)
- lin-14 (Protein lin-14)
- mab-20 (Semaphorin-2A)
- vps-29 (Vacuolar protein sorting-associated protein 29)
- lam-2 (Laminin-like protein lam-2)
- rac-2 (Ras-related protein rac-2)
- cdc-42 (Cell division control protein 42 homolog)
- egl-27 (Egg-laying defective protein 27;GATA-type domain-containing protein)
- unc-34 (VASP tetramerization domain-containing protein;VASP_tetra domain-containing protein;WH1 domain-containing protein)
- let-2 (Collagen alpha-2(IV) chain)
- pop-1 (Protein pop-1)
- ceh-10 (Homeobox protein ceh-10)
- unc-73 (CRAL-TRIO domain-containing protein;DH domain-containing protein;Rho guanine nucleotide exchange factor 26;Triple functional domain protein)
- cat-5
- tbx-33 (Putative T-box protein 33)
- cam-1 (Tyrosine-protein kinase receptor cam-1)
- sptf-3 (Specificity protein transcription factor 3)
- rax-5
- dpy-23 (AP-2 complex subunit mu)
- mig-5 (Segment polarity protein dishevelled homolog mig-5)
- cwn-2 (Protein Wnt-2)
- cyd-1 (G1/S-specific cyclin-D)
- let-526 (ARID domain-containing protein)
- unc-39 (Homeobox protein unc-39)
- mom-5 (Protein mom-5)
- vab-1 (Ephrin receptor 1)
- unc-128
- lit-1 (Serine/threonine kinase NLK)
- snfc-5 (SWI/SNF Subunit INI1 DNA binding domain-containing protein)
- Y39E4B.6 (IK cytokine;Smad nuclear-interacting protein 1)
- daf-12 (Nuclear hormone receptor HR3;Nuclear hormone receptor family member daf-12)
- ceh-43 (Homeobox domain-containing protein;Homeobox protein ceh-43)
- cwn-1 (Protein Wnt-1)
- unc-11 (Phosphatidylinositol-binding clathrin assembly protein unc-11)
- mig-15 (Serine/threonine-protein kinase mig-15)
- ham-3 (SWI/SNF chromatin-remodeling accessory subunit 1)
- lrp-1 (Low-density lipoprotein receptor-related protein)
- pmr-1 (Calcium-transporting ATPase)
- rho-1 (Ras-like GTP-binding protein rhoA)
- pat-3 (Integrin beta pat-3)
- cmd-1 (Calmodulin;EF-hand domain-containing protein)
- ten-1 (EGF-like domain-containing protein;Teneurin-1;Tox-GHH domain-containing protein)
- nhr-67 (Nuclear hormone receptor family member nhr-67)
- cal-6 (pseudo)
- mab-5 (Homeobox protein mab-5)
- Y53G8AM.6 (uncharacterized protein)
- ced-5 (Dedicator of cytokinesis protein 1)
- dab-1 (PID domain-containing protein)
- mig-4
- ceh-20 (Homeobox protein ceh-20)
- lin-12 (lin-12/Notch intracellular domain)
